Organism: Homo sapiens
Source: Harmonizome
Chemical ligand-receptor interactions curated by experts

## benzquinamide
Genes: DRD2, PTGS2

## testosterone propionate
A steroid ester that has formula C22H32O3. (Chemical Entities of Biological Interest Ontology, CHEBI_9466)
Genes: AR

## propofol
A phenol resulting from the formal substitution of the hydrogen at the 2 position of 1,3-diisopropylbenzene by a hydroxy group. (Chemical Entities of Biological Interest Ontology, CHEBI_44915)
Genes: HCN1

## ribavirin
A 1-ribosyltriazole that is the 1-ribofuranosyl derivative of 1,2,4-triazole-3-carboxamide. An inhibitor of HCV polymerase. (Chemical Entities of Biological Interest Ontology, CHEBI_63580)
Genes: IMPDH1, IMPDH2

## SHAAGtide
Genes: FPR2

## pindolol
A member of the class of indols which is the 2-hydroxy-3-(isopropylamino)propyl ether derivative of 1H-indol-4-ol. (Chemical Entities of Biological Interest Ontology, CHEBI_8214)
Genes: ADRB1, ADRB2, HTR1A, HTR2A, HTR2B

## compound 7d (PMID:19111466)
Genes: HDAC6

## pimecrolimus
Genes: FKBP1A

## vestipitant
Genes: TACR1

## tolbutamide
An N-sulfonylurea that consists of 1-butylurea having a tosyl group attached at the 3-position. (Chemical Entities of Biological Interest Ontology, CHEBI_27999)
Genes: KCNJ11, KCNJ8

## disulfiram
An organic disulfide that is 1,1'-[disulfanediylbis(carbonothioylimino)]diethane substituted by ethyl groups at the N atom. An EC 1.2.1.3 [aldehyde dehydrogenase (NAD+)] inhibitor, it is used as an alcohol deterrent. (Chemical Entities of Biological Interest Ontology, CHEBI_4659)
Genes: ALDH2

## rho-TIA
Genes: ADRA1A, ADRA1B

## MRE 2029F20
Genes: ADORA1, ADORA2A, ADORA2B, ADORA3

## trazodone
An N-arylpiperazine in which one nitrogen is substituted by a 3-chlorophenyl group, while the other is substituted by a 3-(3-oxo[1,2,4]triazolo[4,3-a]pyridin-2(3H)-yl)propyl group. (Chemical Entities of Biological Interest Ontology, CHEBI_9654)
Genes: HTR2A, HTR2B, HTR2C

## famotidine
A guanidine that has formula C8H15N7O2S3. (Chemical Entities of Biological Interest Ontology, CHEBI_4975)
Genes: HRH2

## codeine
A morphinane alkaloid found in the opium poppy, Papaver somniferum var. album; has analgesic, anti-tussive and anti-diarrhoeal properties. (Chemical Entities of Biological Interest Ontology, CHEBI_16714)
Genes: OPRM1

## phencyclidine
A member of the class of piperidines that is piperidine in which the nitrogen is substituted with a 1-phenylcyclohexyl group. Formerly used as an anaesthetic agent, it exhibits both hallucinogenic and neurotoxic effects. (Chemical Entities of Biological Interest Ontology, CHEBI_8058)
Genes: GRIN2A, GRIN2B, GRIN2C, GRIN2D

## testosterone
An androstanoid having 17beta-hydroxy and 3-oxo groups, together with unsaturation at C-4-C-5.. (Chemical Entities of Biological Interest Ontology, CHEBI_17347)
Genes: AR

## 2MeSADP
Genes: P2RY1, P2RY12, P2RY13

## medroxyprogesterone
A 3-oxo Delta(4)-steroid that is pregn-4-ene-3,20-dione substituted by an alpha-hydroxy group at position 17 and a methyl group at position 6. (Chemical Entities of Biological Interest Ontology, CHEBI_6715)
Genes: PGR

## rasagiline
Genes: MAOB

## atomoxetine
A secondary amino compound having methyl and 3-(2-methylphenoxy)-3-phenylpropan-1-yl substituents. (Chemical Entities of Biological Interest Ontology, CHEBI_127342)
Genes: SLC6A2, SLC6A3, SLC6A4

## flupirtine
Genes: KCNQ2

## 4-fluorobenzoyl-FGLRW-NH2
Genes: KISS1R

## peginesatide
Genes: EPOR

## MZ-5-192
Genes: GHRHR

## picrotoxinin
A furopyran that has formula C15H16O6. (Chemical Entities of Biological Interest Ontology, CHEBI_8206)
Genes: GLRA1, GLRA2, GLRA3, GLRB

## orciprenaline
A racemate composed of equimolar amounts of (R)- and (S)-orciprenaline. Used (as its sulfate salt) to relax the airway muscles and improve breathing for patients suffering from asthma or bronchitis. (Chemical Entities of Biological Interest Ontology, CHEBI_82719)
Genes: ADRB2

## cyclourea apelin-12 (1-7)
Genes: APLNR

## tolcapone
Genes: COMT


Collection: Guide to Pharmacology Chemical Ligands of Receptors
